autosomal recessive spinocerebellar ataxia 18
Homo sapiens, GenCC gene-disease validity submissions

Identifier: MONDO:0014530

Genes (1):
- GRID2 (glutamate ionotropic receptor delta type subunit 2): strong (autosomal recessive, Labcorp Genetics (formerly Invitae)) PMID:24078737 PMID:25841024; supportive (autosomal recessive, Orphanet) PMID:23611888; strong (autosomal recessive, G2P) PMID:23611888 PMID:24078737; strong (autosomal dominant, G2P) PMID:25841024
